Organism: Homo sapiens
Source: ChEA3 tissue library, fibroblast
Content: genes co-expressed with the factor in samples of this tissue

Co-expressed genes (300):
CECR2, LIN28A, TRIM71, CCDC88C, CRIPTO, VRTN, MYCN, IGF2BP1, SALL2, LIN28B, F11R, AIF1L, CXADR, ESRP1, JARID2, CAMKV, CBX2, BEND4, TUBB2B, KDF1, ADD2, N4BP3, SEPHS1, SEMA6A, PIM2,
COBL, PHC1, USP44, GRID2, GABRB3, FGFR2, SINHCAF, ACVR2B, RCC2, AP1M2, CGNL1, TMEM125, TUNAR, VASH2, DENND1C, FAM169A, PRKCQ, CD24, ZFP42, SYT6, CRIP3, SORL1, CACNA1B, L1TD1, GLDC,
PHF21B, MAL2, LCK, TRIM24, ARID3B, RCOR2, FHIP1A, TC2N, DNMT3B, CBLC, ADGRV1, SNRPN, EPCAM, AASS, NKAIN1, KIF21B, PALD1, TENT5B, PLA2G3, CALB1, RIMS3, TET1, GPRIN2, IQGAP2, JADE1,
EPHA1, SLC7A3, RBM47, PLEKHG4B, P2RY1, RIMS4, PROM1, CHD7, KCNK5, GCNT2, NMRK2, LRRN1, PDZD4, TERF1, IL17RD, ZSCAN10, TDRP, JPH1, MDN1, CLDN6, PRDM14, RAB11FIP4, TTC9, VWDE, CNMD,
PRSS45P, MAP7, STK26, ZIC3, NANOG, PPP1R16B, KCNQ2, HOOK1, C13orf42, SPINT1, ZIC2, BNIP3P9, VANGL2, PROKR1, GRB7, GALNT17, PNMA3, YBX2, ENTREP1, SBK1, PAIP2B, WNK2, KLKB1, STRBP, HMGB3,
FZD3, SCG3, IGSF21, WNK3, UNC13A, NBEAL2, GRIK5, AFDN, ARFGEF3, TMEM151B, PCDH1, RP5-862P8.2, CLDN7, CDH3, UGT3A2, FGFR4, CHST4, LRATD2, IGDCC3, NALF2, NKX1-2, LLGL2, IGSF9B, FHDC1, KIF26A,
FGF19, NLN, TAFA4, RP11-255H23.2, POU2F1, SOX13, CNTNAP2, FNBP1L, KCNG3, TNFRSF8, PRSS8, ZNF525, FRAT2, HTR7, NR6A1, HSD11B2, ZNF423, CUX2, RESF1, POLR3G, CELSR3, KLHL23, CARD11, KLHDC7A, SMPDL3B,
NLGN4X, MAP3K9, KDM6A, ARHGAP4, PREX2, PTPN6, CRABP1, APELA, CGN, ESRP2, ANO9, PTPRZ1, LSR, IGF2BP3, CDH1, RNF44, JPH3, PDE7A, SPTBN2, PODXL, MBTD1, FGFBP3, HCN4, WSCD1, EPHX3,
CBS, KDR, ALPL, LHFPL4, PRKX, DUSP16, NASP, TJP3, CORO2A, ADCY2, ZNF732, USP9X, IGLON5, USP28, KDM1A, NECTIN1, CACNA2D2, PSIP1, SEMA4D, MEX3A, ABHD12B, GRK3, B3GNT7, LARGE2, EPB41L4B,
BEND3, OTX2, ZNF204P, SYT2, ZDHHC22, FBN3, SLC16A1, PLCH1, AQP4, INPP5F, SMARCC1, NLRP2, GPC4, ARHGEF16, PAK1, XKR7, DCAF12L1, PRSS50, CACNG5, DSG2, GLT1D1, PPM1H, SALL3, PROKR2, TCF15,
EPB41, RPL39L, ACTN3, COL9A3, CDC42BPG, CDK18, RAB19, FAM220CP, CRYBG2, CRYGEP, CTSV, JMJD1C, KIRREL2, RASL11B, HSP90AB1, PCDHA11, DSC2, ANKRD18CP, CAMSAP3, MED12L, CRMP1, HTR2C, PHC1P1, MYO5C, DCP2,
NUDT10, PLEKHH1, PLP1, ZNF462, GALNT8, CCNB1IP1, ST6GAL1, NSUN7, HMGCR, GAL3ST3, GLS2, RBPMS2, RAB17, RP11-554D14.2, MFSD6L, RPS6KA1, PIF1, CARMIL2, TEX15, COL26A1, FOXD3, LIG3, RAB3C, PRKCB, SET

Transcription factor: SALL4 (spalt like transcription factor 4)
